microtubule motor activity (GO:0003777)
Danio rerio, FishEnrichr library GO Molecular Function 2018

Set type: genes annotated to a Gene Ontology molecular function

Genes (50):
- cenpe (centromere protein E)
- kif11 (kinesin family member 11)
- kif13a (kinesin family member 13A)
- kif13ba (kinesin family member 13Ba)
- kif13bb (kinesin family member 13Bb)
- kif14 (kinesin family member 14)
- kif15 (kinesin family member 15)
- kif16ba (kinesin family member 16Ba)
- kif16bb (kinesin family member 16Bb)
- kif17 (kinesin family member 17)
- kif18a (kinesin family member 18A)
- kif19 (kinesin family member 19)
- kif1aa (kinesin family member 1Aa)
- kif1ab (kinesin family member 1Ab)
- kif1b (kinesin family member 1B)
- kif1c
- kif20a (kinesin family member 20A)
- kif20ba (kinesin family member 20Ba)
- kif20bb (kinesin family member 20Bb)
- kif21a (kinesin family member 21A)
- kif21b (kinesin family member 21B)
- kif22 (kinesin family member 22)
- kif23 (kinesin family member 23)
- kif25 (kinesin family member 25)
- kif26aa (kinesin family member 26Aa)
- kif26ab (kinesin family member 26Ab)
- kif26ba (kinesin family member 26Ba)
- kif26bb (kinesin family member 26Bb)
- kif2a (kinesin family member 2a)
- kif2c (kinesin family member 2C)
- kif3a (kinesin family member 3A)
- kif3b (kinesin family member 3B)
- kif3cb (kinesin family member 3Cb)
- kif4 (kinesin family member 4)
- kif5aa (kinesin family member 5A, a)
- kif5ab (kinesin family member 5A, b)
- kif5ba (kinesin family member 5B, a)
- kif5bb (kinesin family member 5B, b)
- kif5c (kinesin family member 5C)
- kif6 (kinesin family member 6)
- kif7 (kinesin family member 7)
- kifc1 (kinesin family member C1)
- kifc3 (kinesin family member C3)
- si:ch211-257p13
- si:ch211-63b16
- si:ch73-375g18
- si:dkey-26i13
- si:dkey-96l17
- stard9 (StAR-related lipid transfer (START) domain containing 9)
- zgc:56231 (zgc:56231)
